# branchiomotor neuron axon guidance

Organism: Mus musculus
Source: Gene Ontology annotations
Aspect: biological process
Evidence codes: IEA electronic annotation; IMP mutant phenotype

The process in which a branchiomotor neuron growth cone is directed to a specific target site. Branchiomotor neurons are located in the hindbrain and innervate branchial arch-derived muscles that control jaw movements, facial expression, the larynx, and the pharynx.

Genes annotated directly (6):
- Mycbp2 (MYC binding protein 2, E3 ubiquitin protein ligase): acts upstream of or within, IMP PMID:18031680
- Plxna3 (plexin A3): involved in, IMP PMID:18804103; IEA
- Plxna4 (plexin A4): involved in, IMP PMID:18804103; IEA
- Sema3a (sema domain, immunoglobulin domain (Ig), short basic domain, secreted, (semaphorin) 3A): involved in, IMP PMID:18804103
- Sema3f (sema domain, immunoglobulin domain (Ig), short basic domain, secreted, (semaphorin) 3F): involved in, IMP PMID:18804103
- Nrp1 (neuropilin 1): involved in, IMP PMID:18804103

Identifier: GO:0021785
Synonyms: BMN axon guidance; branchial motor axon guidance; special visceral motor neuron axon guidance
Parent terms: is a motor neuron axon guidance
Child terms with annotated genes: chemorepulsion of branchiomotor axon (1)
